Gene set: GOBP_GLYCOSYL_COMPOUND_BIOSYNTHETIC_PROCESS
Species: Homo sapiens
Database: MSigDB 2026.2.Hs, GO biological process
Description: glycosyl compound biosynthetic process
Exact source: GO:1901659

Members (23):
ADA, ADA2, ADK, CAD, CDA, DCTD, DHFR2, DNPH1, DTYMK, HPRT1, LCMT2, MAPDA, PGM2, PRTFDC1, QNG1, TK1, TK2, TYW1, TYW1B, TYW2, TYW3, TYW5, UCKL1
